Organism: Homo sapiens
Source: ChEA3 tissue library, lymphatic
Content: genes co-expressed with the factor in samples of this tissue

Co-expressed genes (300):
FAM153CP, RP4-809F18.1, ACKR5, SIGLEC16, SERTAD4BP, LMAN1L, RP11-166N6.3, FADS2B, ART3, ALDH3B1, OR5AK2, OR5AK1P, MMP12, BMS1P17, CCDC175, OR5G4P, SLC9C2, OR5AK3P, RP11-340E6.1, AC005255.3, RP11-844P9.2, RP11-605P22.1, LY6G6E, TMEM200C, FAM153B,
CALHM6, SERTM2, RP13-210D15.4, KIAA0040, RP11-131M6.1, SIGLEC14, C3orf80, BAALC, CYP2G1P, LILRA3, OR2A9P, OOSP1, RP11-741G21.1, GIMD1, MOXD2P, ANKRD20A9P, GXYLT1P4, C5orf67, UBE2L2, SULT1A4, CSAG2, WHR1B, BP-2189O9.2, MGAM2, SMARCE1P7,
MED28P8, C3orf86P, CTC-312O10.2, ANKRD20A17P, RP3-369A17.2, RP11-506K19.1, CTD-2285G11.1, FAM91A1, PPP1R2P2, GRIFIN, ZP3RP, LILRA5, SNX18P3, RP11-408E5.4, EFR3B, GOLGA2P11, AC103563.4, FAM74A3, RP11-144A16.3, FAM187B2P, FGF7P1, DYNAP, ACSM4, RPL23AP32, RP11-755J8.1,
RP11-307N16.6, CROCC2, SIGLEC8, AC073135.8, CICP6, RP13-228J13.10, AC073464.7, CDC50CP, ANKRD20A2P, CTD-3088G3.8, PGA5, AC007283.4, PRR34, CCPG1, DIRC3, RPS10P14, B3GALT1, OR2A42, RP5-1173I20.1, FAM157A, RP4-758J24.4, OR4N2, RP1-152L7.5, RTL1, AC008984.6,
XXBAC-BPG181B23.6, MPEG1, LILRA6, RNASE2, SIGLEC22P, RP11-586K12.13, TRIOBP, FLVCR2, TAOK1, RP11-848G14.2, FTCDNL1, KCNE3, PDE4DIPP4, HCAR3, OR2A1, AC027682.1, RP11-213G2.1, TAS2R12P, PRSS51, AL365273.1, UHRF2P1, MBL1P, TTC4P1, RP11-551L14.4, CDRT15,
VN1R33P, YTHDF3, RP11-250H24.2, RFPL1, ANKRD18DP, ATXN3L, TP53TG3D, PGA4, PCSK6, PPP1R2P4, CR848007.2, RP11-241F15.7, RP5-1059H15.1, TSGA13, AC144568.4, ZNF442, LILRA1, BP-2171C21.2, TPTE2, UBXN8, CYP4F25P, RP11-788A1.1, HAPSTR1, ZNF267, KRT18P60,
HCAR2, RP11-1280N14.3, IGLL3P, SIGLEC10, AC241377.1, ADAM21, ZBTB45P2, FRG2KP, INSL6, H3P4, PYY2, RP11-553K23.2, CPLX3, RP11-211N8.3, GU182352.1, OR6F1, RP11-368M16.7, AC156455.2, RP11-244E17.1, RP1-172H20.4, ANKRD30BP2, HMGN2P27, BMS1P21, RP11-353N4.5, PPP1R2P6,
ADRA1A, RP11-1281K21.2, RP11-98F19.1, OR56A7P, SENP8, RP11-266K4.1, PKD2L2, ARMH2, NRG1, OR2A20P, RNF175, RP11-112J1.3, RP11-119J18.1, AC138028.1, RP11-330M2.4, RP13-512J5.1, ZNF883, RNASE3, PPP1R2P10, RP11-294C11.11, RP11-177B4.1, SPOPL, BTNL10P, CH17-13I23.3, NBEAP3,
SNAPC5P1, RP11-576N17.3, RP11-403I13.4, AC025263.3, RP11-236F9.2, CSNK1A1L, PTEN, NAA60, USP3, RP11-17M15.2, SLC68A1, RP11-403I13.9, OR14A2, AC244489.1, MT1DP, TEX12, SNAP23, DEFB109A, FAM153A, DMAC2L, GUCY2EP, RP11-104H15.12, RP11-74M13.5, TULP3P1, ZCCHC18,
RP11-69H7.2, RP11-96L14.7, SEPTIN14P19, RSU1P3, ZNRF2P2, VASH1, H2BP2, RP11-481L19.3, RBMY2EP, ANKRD20A1, TMEM191B, RPSAP65, AC008694.3, LGALS9, AGAP14P, KCNJ10, RP11-1036E20.7, TLR2, RP11-231C14.6, SEPTIN7P6, RP13-210D15.9, ADAD2, CYP4F44P, ZFP92, H3-7,
ADAP2, RP11-382F24.1, ADRB3, NPPA, PRICKLE1, AC018755.18, BX004987.1, CADM3, CHST12, RP11-474N8.9, AMZ1, RP1, AC098826.5, IGKJ2, KAZN, SIGLEC11, REP15, IFNAR2, RP11-381O7.3, UBE2L4, DUXAP8, RPL23AP34, BEAN1, RP11-55J15.2, CC2D2B,
AC007272.3, BP-21264C1.1, SEC22B, LBX2, ATCAY, MGAT2, AC000095.12, SMIM10L2B, C13orf42, KCNJ13, FCGR1A, RP11-576N17.2, STPG2, DAQB-331I12.15, CCDC197, RP11-727A23.8, LRRC74BNL, SULT1A2, AC114737.3, LAP3, TCL1B, XXBAC-BPG32J3.20, DUXAP4, PFN1P6, NPIPA8

Transcription factor: VENTX (VENT homeobox)
